Organism: Homo sapiens
Source: Harmonizome dataset DGIdb Drug Targets 2026
Set type: drug
Association: protein-drug associations by data aggregation and curation
Measurement: association by data aggregation

Genes (9):
TFAP2A, ABCC4, SLC2A4, CSF2, CYP2C9, CYP3A4, CYP2C19, CYP1A2, CYP2D6

Set: INDINAVIR
Link: https://dgidb.org/results?searchType=drug&searchTerms=INDINAVIR
